Organism: Rattus norvegicus
Source: Gene Ontology annotations
Aspect: cellular component
Evidence codes: IDA direct assay; IEP expression pattern; IMP mutant phenotype

Genes annotated directly (2):
- Cyth2 (cytohesin 2): is active in, IDA (part of brain) PMID:11850456; IEP (part of brain) PMID:11850456
- Nptx2 (neuronal pentraxin 2): is active in, IDA (part of glutamatergic synapse; part of spinal cord) PMID:10399937; IDA (part of glutamatergic synapse; part of hippocampal formation) PMID:10399937; IMP (part of glutamatergic synapse; part of spinal cord) PMID:10399937; IMP (part of glutamatergic synapse; part of hippocampal formation) PMID:10399937

Further genes annotated to more specific terms (11):
- Cnksr2 (connector enhancer of kinase suppressor of Ras 2)
- Dgkb (diacylglycerol kinase, beta)
- Pde10a (phosphodiesterase 10A)
- Olfm2 (olfactomedin 2)
- Dgki (diacylglycerol kinase, iota)
- Rnf10 (ring finger protein 10)
- Akap9 (A-kinase anchoring protein 9)
- Scrib (scribble planar cell polarity protein)
- Olfm1 (olfactomedin 1)
- Fgf22 (fibroblast growth factor 22)
- Tiam1 (TIAM Rac1 associated GEF 1)

GO term: extrinsic component of postsynaptic specialization membrane
The component of the postsynaptic specialization membrane consisting of gene products and protein complexes that are loosely bound to one of its surfaces, but not integrated into the hydrophobic region.
Identifier: GO:0098892
Parent terms: is a extrinsic component of postsynaptic membrane; part of postsynaptic specialization membrane
Child terms with annotated genes: extrinsic component of postsynaptic density membrane (11)
